Organism: Homo sapiens
Source: DGIdb

Targets (11):
- ALK (ALK receptor tyrosine kinase): inhibitor; CGI, CIViC, COSMIC, ChEMBL, FDA, GuideToPharmacology, JAX-CKB, OncoKB, PharmGKB, TTD
- BRAF (B-Raf proto-oncogene, serine/threonine kinase): JAX-CKB
- EML4 (EMAP like 4): inhibitor; ChEMBL, JAX-CKB
- FES (FES proto-oncogene, tyrosine kinase): inhibitor; GuideToPharmacology
- FGFR1 (fibroblast growth factor receptor 1): JAX-CKB
- HRAS (HRas proto-oncogene, GTPase): JAX-CKB
- NRAS (NRAS proto-oncogene, GTPase): JAX-CKB
- PIK3CA (phosphatidylinositol-4,5-bisphosphate 3-kinase catalytic subunit alpha): JAX-CKB
- RB1 (RB transcriptional corepressor 1): JAX-CKB
- ROS1 (ROS proto-oncogene 1, receptor tyrosine kinase): inhibitor; CGI, CIViC, FDA, GuideToPharmacology, JAX-CKB, PharmGKB, TTD
- TP53 (tumor protein p53): JAX-CKB

Compound: LORLATINIB
